PMC4081098-supp Gku498 nar-02440-y-2013-File009.xlsx-Supp Table 6-Supplementary Table 6 List Of Ephrin Ligands And EPH Receptors Identified By Either The LIMMA Or Correlation Analysis EPHA1
Homo sapiens, Enrichr library Rummagene kinases

Study: PMC4081098
Set type: gene sets mined from supplementary tables of open-access papers
Resource: https://rummagene.com/

Genes (15):
EFHB, EFNB2, EFNB3, EPHA2, EPHA4, EPHA5, EPHA6, EPHA7, EPHA8, EPHB1, EPHB2, EPHB3, EPHB6, EPHX1, EPHX4
